Hematopoietic stem cells, Liver
Homo sapiens, singleCellBase

Papers: m6_ RNA Methylation Maintains Hematopoietic Stem Cell Identity and Symmetric Commitment
Tissue: Liver

Markers, PMID 31412241 (2):
- LCK (LCK proto-oncogene, Src family tyrosine kinase)
- SLAMF1 (signaling lymphocytic activation molecule family member 1)
